Transcription factor: ZNF44 (zinc finger protein 44)
Species: Homo sapiens
Database: ChEA3 tissue library, skin
Content: genes co-expressed with the factor in samples of this tissue

Co-expressed genes (300):
ZNF321P, RPS6KL1, KB-1042C11.1, AC074019.2, TVP23C, SLC22A10, AC009238.6, PDZD7, ZNF789, RP11-1099M24.8, SULT2A1, RP11-583F2.6, C4BPB, ZNF506, SNX27, GFRAL, ATP6V0A2, CYP17A1, RP11-472I20.6, NPFFR1, TPTE2P2, YWHAQP5, FBXO24, HSP90AB4P, CTCFL,
CTD-2206N4.4, CASP16P, NIBAN3, RPLP0P2, OR7E13P, TSLIG3C, SLC11A1, F2RL3, AC002543.2, ZNF169, ZNF382, TMEM266, ZBTB8B, OLA1P3, CTD-2554C21.2, CEP112, FBXW12, CTC-281F24.3, NUGGC, MRPS17P1, CYP1A2, TCF23, ABHD1, ZNF674, CTRC,
KCNG4, AC073065.3, SPIB, HMGB3P17, HCAR1, RBM22P2, COX7BP2, LHFPL5, GTF2IRD2, RP11-551L14.4, TPH1, RP11-339B9.1, PGBD1, SLC28A2, RP11-270L13.1, NBPF14, GOLGA8R, AL049794.1, IYD, SENP7, C5AR2, CTD-2521M24.4, EXD1, AP4S1, BNIP3P28,
PAN3, AC012454.4, EFCAB12, C8orf34, SSTR2, TBXA2R, ZNF383, TRPM6, LAIR1, ABCC6, OR10V3P, GTF2IP7, SCIMP, C2orf92, SPATA6L, CCDC144CP, PURA, C1orf167, HAUS3, RP11-226E21.4, TFR2, RRN3P1, SERPINA10, IL12RB1, RP5-1000K24.2,
RP11-270M14.1, FRRS1L, MRPL57, PNLIPRP1, ZIM3, RP11-111M22.2, MEI1, KIR3DX1, CCDC30, MCF2L2, PDE4C, PTGES3L, RP11-307A17.2, TRIM73, BCKDHB, SIDT1, ZNF716, GALR1, CATSPER2, FCAR, AKAP5, WDR31, RPL21P18, CTD-2651B20.5, SLIRP-OT1,
ZNF557, TMEM213, ZNF785, CTD-3148I10.9, ZNF554, EFCAB3, AL354828.1, ZNF619, ZNF208, ZNF713, ABCC13, ANAPC1P1, RPS6P20, RPL21P8, CFAP74, CH17-472G23.2, LY9, CA5A, DACT3, MSH5, ZC3H12D, NMNAT1, AC156455.2, MTCO2P11, PLEKHD1,
PKD1L2, AP003068.18, CFAP92, FBXW10, ATP1A4, SV2C, TERB1, PBOV1, ACSM2B, DIRAS2, OR7E104P, CTD-2245F17.3, AGBL4, RSBN1L, SCN3B, PTCHD1, RP11-231P20.2, ENPP6, SLC2A5, ORAI2, CABP4, SNX18P10, CH17-60O17.11, IGHVII-44-2D, LGSN,
HRH4, DAND5, RP11-364B6.2, SLC14A2, PDCD6IPP2, MTFMT, RGPD5, LRMDA, SAG, IZUMO2, CLVS1, SREK1, MPV17L, ZNF844, RP11-347J14.4, AC009967.3, FFAR2, ZNF100, CATSPERG, FER, ZNF283, HIGD1B, POLN, CAPS, CLNK,
TOGARAM2, RP11-44F14.1, RAD51D, ELOCP33, USHBP1, ZNF891, SPACA6, SLC52A1, ZNF556, TMEM145, RP5-882O7.1, ACBD7, GRM6, ANKRD36C, HAMP, PRLHR, C2orf81, PATE4, TMEM192, HINFP, LPO, RP11-486A14.1, THAP6, RP11-44D5.1, CD37,
FTLP15, RPSAP61, MEIOC, IGHVII-30-43, TMEM239, RP11-269C4.1, LRRC74B, FAM227A, CATIP, ARHGAP42P4, AC008753.3, ADH4, C5AR1, KCNE3, PTBP2, SLAMF6, CTB-159G17.3, RPS6KA5, SLC25A45, RASGRP3, RP11-153M7.3, RP11-646I6.3, AC009950.1, RP1-95L4.3, MRPS5,
PYHIN1, MORN3, DOCK8-AS1, RHEX, USP8, PPP5D1P, CD300LG, FER1L5, IGHVII-20-3, RP11-15G8.1, RP11-347C12.3, ERCC4, BRDT, ZNF559, DGKB, NPAP1, FAM186A, A1BG, SPMIP5, CCDC90B, TMC2, BTNL9, MOBP, BLZF2P, KIAA1958,
SLC27A5, PADI4, GS1-309P15.4, RPL19P13, DDHD1, GPALPP1, CCNB3P1, PRDM15, CTC-539A10.7, SPDYE10, RP11-286N22.8, ZNF670-ZNF695, SLC25A16, RP11-583F2.1, AP006285.1, AP006285.2, RP11-72H11.1, BNIP3P37, WHAMMP2, FGD5P1, MCOLN2, LRRC10, SNX29P2, WDR93, RP4-781L3.1
